# PMC11274826__F4

Organism: Homo sapiens
Source: Harmonizome dataset PFOCR Pathway Figure Associations 2024
Set type: pathway
Association: protein-pathway associations extracted from figures in published literature
Measurement: association by literature curation

Diagrammatic representation of multifaceted function of OPN in various tumors (Pathway Figure Optical Character Recognition, )

Genes (13):
- LDHA (lactate dehydrogenase A)
- CDH1 (cadherin 1)
- IK (IK cytokine)
- ILK (integrin linked kinase)
- CDH2 (cadherin 2)
- ATF4 (activating transcription factor 4)
- MTOR (mechanistic target of rapamycin kinase)
- GSK3B (glycogen synthase kinase 3 beta)
- EGFR (epidermal growth factor receptor)
- CTNNB1 (catenin beta 1)
- SOX21 (SRY-box transcription factor 21)
- CD44 (CD44 molecule (IN blood group))
- NANOG (Nanog homeobox)

Study: PMC11274826
Link: https://pfocr.wikipathways.org/figures/PMC11274826__F4.html
